# Static Tremor

Organism: Homo sapiens
Source: DisGeNET, all sources
Class: Sign or Symptom

Score 0.3 or more (9):
- SCN8A (sodium voltage-gated channel alpha subunit 8)
- ACHE (acetylcholinesterase (Yt blood group))
- ADORA2A (adenosine A2a receptor)
- ADRB2 (adrenoceptor beta 2)
- ATP7A (ATPase copper transporting alpha)
- CHRM4 (cholinergic receptor muscarinic 4)
- CYP2D6 (cytochrome P450 family 2 subfamily D member 6 (gene/pseudogene))
- HTR1A (5-hydroxytryptamine receptor 1A)
- TRH (thyrotropin releasing hormone)

Score 0.1 to 0.3 (45):
- FMR1 (fragile X messenger ribonucleoprotein 1)
- ATXN1 (ataxin 1)
- SCARB2 (scavenger receptor class B member 2)
- TPP1 (tripeptidyl peptidase 1)
- COL6A3 (collagen type VI alpha 3 chain)
- DRD3 (dopamine receptor D3)
- FGF14 (fibroblast growth factor 14)
- FUS (FUS DNA/RNA binding protein)
- GCH1 (GTP cyclohydrolase 1)
- ITPR1 (inositol 1,4,5-trisphosphate receptor type 1)
- KCND3 (potassium voltage-gated channel subfamily D member 3)
- MT-ATP6 (mitochondrially encoded ATP synthase 6)
- MT-CO1 (mitochondrially encoded cytochrome c oxidase I)
- MT-CO3 (mitochondrially encoded cytochrome c oxidase III)
- MT-CYB (mitochondrially encoded cytochrome b)
- MT-ND1 (mitochondrially encoded NADH dehydrogenase 1)
- MT-ND2 (mitochondrially encoded NADH dehydrogenase 2)
- MT-ND4 (mitochondrially encoded NADH dehydrogenase 4)
- MT-ND4L (mitochondrially encoded NADH 4L dehydrogenase)
- MT-ND5 (mitochondrially encoded NADH dehydrogenase 5)
- MT-ND6 (mitochondrially encoded NADH dehydrogenase 6)
- NDUFS2 (NADH:ubiquinone oxidoreductase core subunit S2)
- POLG (DNA polymerase gamma, catalytic subunit)
- PPP2R2B (protein phosphatase 2 regulatory subunit Bbeta)
- ALDH18A1 (aldehyde dehydrogenase 18 family member A1)
- ATXN2 (ataxin 2)
- TH (tyrosine hydroxylase)
- XPA (XPA, DNA damage recognition and repair factor)
- PRKRA (protein activator of interferon induced protein kinase EIF2AK2)
- VAPB (VAMP associated protein B and C)
- MFN2 (mitofusin 2)
- STUB1 (STIP1 homology and U-box containing protein 1)
- POLR3A (RNA polymerase III subunit A)
- PARK7 (Parkinsonism associated deglycase)
- SETX (senataxin)
- ATP13A2 (ATPase cation transporting 13A2)
- PIK3R5 (phosphoinositide-3-kinase regulatory subunit 5)
- TENM4 (teneurin transmembrane protein 4)
- BSCL2 (BSCL2 lipid droplet biogenesis associated, seipin)
- COQ2 (coenzyme Q2, polyprenyltransferase)
- REEP2 (receptor accessory protein 2)
- POLR3B (RNA polymerase III subunit B)
- OPA3 (outer mitochondrial membrane lipid metabolism regulator OPA3)
- NIPA1 (NIPA magnesium transporter 1)
- TMEM240 (transmembrane protein 240)

Score below 0.1, mostly text-mined (8):
ATXN3, PAFAH1B1, YWHAE, SF3B1, TET2, ANO10, PANK2, ASXL1

UMLS: C0234378
